spindle microtubule
Homo sapiens, Gene Ontology annotations

Any microtubule that is part of a mitotic or meiotic spindle; anchored at one spindle pole.

Identifier: GO:0005876
Parent terms: is a microtubule; part of spindle
Child terms with annotated genes: astral microtubule (11); polar microtubule (5); kinetochore microtubule (26); mitotic spindle microtubule (20)
Aspect: cellular component
Evidence codes: IBA biological aspect of ancestor; IDA direct assay; IEA electronic annotation; NAS non-traceable author statement; TAS traceable author statement

Genes annotated directly (36):
- FAM161A (FAM161 centrosomal protein A): located in, IDA PMID:22791751
- RMDN3 (regulator of microtubule dynamics 3): is active in, IBA | located in, IDA PMID:18070910
- KIFAP3 (kinesin associated protein 3): colocalizes with, IDA PMID:16298999
- MTCL1 (microtubule crosslinking factor 1): located in, IDA PMID:33587225
- PARP4 (poly(ADP-ribose) polymerase family member 4): located in, IDA PMID:10477748
- BOD1 (biorientation of chromosomes in cell division 1): located in, IDA PMID:17938248
- CALM1 (calmodulin 1): located in, IDA PMID:16760425; IEA
- PLK1 (polo like kinase 1): colocalizes with, IDA PMID:21041660
- TTL (tubulin tyrosine ligase): is active in, IBA | located in, IDA PMID:25908662
- CCDC57 (coiled-coil domain containing 57): is active in, IBA | located in, IDA PMID:32402286
- CAPN6 (calpain 6): located in, IDA PMID:17210638
- PRC1 (protein regulator of cytokinesis 1): located in, TAS PMID:9885575
- CALM3 (calmodulin 3): located in, IDA PMID:16760425; IEA
- KIF4A (kinesin family member 4A): located in, TAS PMID:7929562
- SKA1 (spindle and kinetochore associated complex subunit 1): is active in, IBA | located in, IDA PMID:17093495; IDA PMID:19289083
- KIF3B (kinesin family member 3B): colocalizes with, NAS PMID:16298999
- CLASP1 (cytoplasmic linker associated protein 1): is active in, IBA | located in, IDA PMID:12837247
- CDK1 (cyclin dependent kinase 1): located in, IDA PMID:11069302
- BIRC5 (baculoviral IAP repeat containing 5): located in, IDA PMID:11069302; IDA PMID:9859993
- SKA2 (spindle and kinetochore associated complex subunit 2): is active in, IBA | located in, IDA PMID:17093495; IDA PMID:19289083; IEA
- ARL3 (ARF like GTPase 3): located in, IDA PMID:16525022
- EML3 (EMAP like 3): located in, IDA PMID:18445686
- POLB (DNA polymerase beta): located in, IDA PMID:15725623
- CALM2 (calmodulin 2): located in, IDA PMID:16760425; IEA
- RMDN2 (regulator of microtubule dynamics 2): is active in, IBA | located in, IDA PMID:18070910
- RMDN1 (regulator of microtubule dynamics 1): is active in, IBA | located in, IDA PMID:18070910; IEA
- SKA3 (spindle and kinetochore associated complex subunit 3): is active in, IBA | located in, IDA PMID:19289083
- PSRC1 (proline and serine rich coiled-coil 1): colocalizes with, IDA PMID:18411309; IBA
- FAM110A (family with sequence similarity 110 member A): located in, IDA PMID:34080749; IEA
- CSNK1D (casein kinase 1 delta): is active in, IBA | located in, IDA PMID:10826492
- KIF11 (kinesin family member 11): colocalizes with, IDA PMID:14718566
- NUMA1 (nuclear mitotic apparatus protein 1): is active in, IBA | located in, IDA (existence overlaps mitotic metaphase) PMID:1541636; IEA
- CENPV (centromere protein V): is active in, IEA
- KIF3A (kinesin family member 3A): colocalizes with, IDA PMID:16298999
- AURKA (aurora kinase A): colocalizes with, IDA PMID:19801554
- KIF2A (kinesin family member 2A): colocalizes with, IDA PMID:18411309

Genes annotated directly: is active in, IBA (5):
- AURKB (aurora kinase B)
- AURKC (aurora kinase C)
- CEP57 (centrosomal protein 57)
- CEP57L1 (centrosomal protein 57 like 1)
- CLASP2 (cytoplasmic linker associated protein 2)

Genes annotated directly: located in, IEA (5):
KIF18A, TUBG2, HAUS2, KIF18B, TUBG1

Further genes annotated to more specific terms (44):
- CHMP4C (charged multivesicular body protein 4C)
- BBLN (bublin coiled coil protein)
- MAPRE1 (microtubule associated protein RP/EB family member 1)
- ZWILCH (zwilch kinetochore protein)
- CHMP5 (charged multivesicular body protein 5)
- ZW10 (zw10 kinetochore protein)
- CHMP1B (charged multivesicular body protein 1B)
- DYNLT3 (dynein light chain Tctex-type 3)
- MAPRE3 (microtubule associated protein RP/EB family member 3)
- CUL3 (cullin 3)
- CHMP4B (charged multivesicular body protein 4B)
- CLTB (clathrin light chain B)
- CHMP7 (charged multivesicular body protein 7)
- CHMP2A (charged multivesicular body protein 2A)
- CCSAP (centriole, cilia and spindle associated protein)
- CHMP3 (charged multivesicular body protein 3)
- TUBGCP3 (tubulin gamma complex component 3)
- HAUS1 (HAUS augmin like complex subunit 1)
- HAUS5 (HAUS augmin like complex subunit 5)
- HNRNPU (heterogeneous nuclear ribonucleoprotein U)
- CLTA (clathrin light chain A)
- CKAP5 (cytoskeleton associated protein 5)
- HAUS7 (HAUS augmin like complex subunit 7)
- CLTC (clathrin heavy chain)
- CHMP6 (charged multivesicular body protein 6)
- HAUS4 (HAUS augmin like complex subunit 4)
- KLHL21 (kelch like family member 21)
- MISP (mitotic spindle positioning)
- CHMP4BP1 (charged multivesicular body protein 4B pseudogene 1)
- HAUS6 (HAUS augmin like complex subunit 6)
- HAUS8 (HAUS augmin like complex subunit 8)
- CHMP1A (charged multivesicular body protein 1A)
- RAB11A (RAB11A, member RAS oncogene family)
- KLHL22 (kelch like family member 22)
- CHMP4A (charged multivesicular body protein 4A)
- KNTC1 (kinetochore associated 1)
- CENPE (centromere protein E)
- MAP1S (microtubule associated protein 1S)
- MAP9 (microtubule associated protein 9)
- PAFAH1B1 (platelet activating factor acetylhydrolase 1b regulatory subunit 1)
- HAUS3 (HAUS augmin like complex subunit 3)
- CEP295 (centrosomal protein 295)
- TACC3 (transforming acidic coiled-coil containing protein 3)
- CHMP2B (charged multivesicular body protein 2B)
